Naja anchietae: curated Gene Ontology annotations
Source: UniProt-GOA
Evidence codes: EXP inferred from experiment

extracellular region (cellular component, GO:0005576)
- P01389 (Long neurotoxin 1): located in, EXP PMID:1183429
